Organism: Homo sapiens
Source: GenCC gene-disease validity submissions

Genes (1):
- GNAO1 (G protein subunit alpha o1): strong (autosomal dominant, Ambry Genetics); strong (autosomal dominant, Labcorp Genetics (formerly Invitae)) PMID:9050846 PMID:23993195; definitive (autosomal dominant, G2P) PMID:23993195; strong (autosomal dominant, PanelApp Australia) PMID:28747448 PMID:30682224

Disease: developmental and epileptic encephalopathy, 17
Identifier: MONDO:0014199
